# WAY-275380

Organism: Homo sapiens
Source: Probes & Drugs

Targets (7):
- PKM (pyruvate kinase M1/2): biochemical pActivity 5.5
- ALDH1A1 (aldehyde dehydrogenase 1 family member A1): biochemical pActivity 4.6
- HTT (huntingtin): biochemical pActivity 5.5
- GAA (alpha glucosidase): biochemical pActivity 4.45
- POLB (DNA polymerase beta): biochemical pActivity 4.05
- RORC (RAR related orphan receptor C): biochemical pActivity 5.35
- KDM4E (lysine demethylase 4E): biochemical pActivity 4.45
